Rabson-Mendenhall syndrome
Homo sapiens, Enrichr library Rare Diseases AutoRIF Gene Lists

Set type: genes associated with a disease
Resource: https://amp.pharm.mssm.edu/geneshot/

Genes (46):
FRY, NOX4, MYOG, SARS1, MSH6, DKK1, IGFBP3, INS, MKI67, IRS1, HLA-B, KY, FEV, NFATC2, TNF, PMS2, BCR, HBA1, GIP, TYR, IGF1R, CD59, CD33, CD4, APOE,
GPI, AGPAT2, DSCAM, PYY, MSH2, BID, CYP2E1, TCF7, WNT2, INSR, PDGFRB, CKM, CD24, HLA-A, CD14, MLH1, POMC, IGF1, NTM, NOS2, SRI
